Organism: Xenopus laevis
Source: Alliance of Genome Resources disease annotations
Evidence codes: IEA electronic annotation

Associated genes (2):
- tnfrsf11a.L (tumor necrosis factor receptor superfamily member 11a L homeolog): implicated via orthology, IEA based on TNFRSF11A (Hsa)
- tnfrsf11a.S (tumor necrosis factor receptor superfamily member 11a S homeolog): implicated via orthology, IEA based on TNFRSF11A (Hsa)

Disease: familial expansile osteolysis
A bone remodeling disease characterized by increased bone remodeling with osteolytic lesions mainly affecting the appendicular skeleton, bone pain, pathological fractures, childhood onset of conductive hearing loss, and premature tooth loss that has material basis in heterozygous mutation in the TNFRSF11A gene on chromosome 18q21.33.
Identifier: DOID:0111542
Synonyms: EOF; FEO; HEPOD; hereditary expansile polyostotic osteolytic dysplasia; McCabe disease
Parent terms: is a autosomal dominant disease; is a Osteolysis
